# GO0035067 negative regulation of histone acetylation

Organism: Homo sapiens
Source: miEAA, miRWalk GO mature

microRNAs (40):
hsa-miR-940 hsa-miR-505-5p hsa-miR-199b-5p hsa-miR-10b-5p hsa-miR-18a-3p hsa-miR-31-5p hsa-miR-148b-3p hsa-miR-149-5p hsa-miR-199a-3p hsa-miR-153-3p hsa-miR-17-5p hsa-miR-1-3p hsa-miR-378a-5p hsa-miR-155-5p hsa-miR-423-3p hsa-miR-1260b hsa-miR-615-3p hsa-miR-296-3p hsa-miR-100-5p hsa-miR-331-3p hsa-miR-214-3p hsa-miR-19a-3p hsa-miR-7-5p hsa-miR-375-3p hsa-miR-185-5p
hsa-miR-199a-5p hsa-miR-93-5p hsa-miR-26a-5p hsa-mir-31 hsa-miR-124-3p hsa-miR-212-3p hsa-miR-92a-3p hsa-miR-195-5p hsa-miR-484 hsa-miR-877-3p hsa-miR-374b-5p hsa-miR-425-3p hsa-miR-122-5p hsa-miR-802 hsa-miR-137-3p
